Organism: Homo sapiens
Source: miEAA, GO Annotations indirect mature

microRNAs (4):
hsa-miR-30c-5p, hsa-let-7b-5p, hsa-miR-590-3p, hsa-miR-124-3p

microRNA set: positive regulation of nucleocytoplasmic transport (GO:0046824)
